Gene set: HOXB-AS4
Species: Homo sapiens
Database: Enrichr library lncHUB lncRNA Co-Expression
Set type: genes whose expression correlates most with the named gene across public RNA-seq samples
Resource: https://amp.pharm.mssm.edu/lnchub/

Genes (100):
GMDS, IL22RA1, PDSS1, TMEM54, ANKS4B, MUC13, CASP6, TSPAN8, SLC26A6, SATB2, NR1I2, ANKRD40CL, FERMT1, PLCB4, EPCAM, ST14, PRELID3B, XK, CDX2, AXIN2, ADAP1, ATP2C2, GPR35, LY6G6D, HEPH,
PIP5K1B, SPMIP10, CAPN10, PARP4, HNF4A, TMEM238L, EPHB2, LRATD1, CDH17, PPP1R14D, CDK8, BCL2L14, CDCA7, MEP1A, IHH, CALML4, RPIA, PLS1, HOXB9, FUT3, CEACAM5, MYO1A, USH1C, ETS2, TRABD2A,
ACSL5, ISX, NXPE1, GAL3ST2, SPIRE2, GUCY2C, PRELID2, EPS8L3, RUBCNL, MUC12, R3HDML, RNF43, B3GNT3, CDX1, GPA33, TRIM15, ANO9, MISP, FAM3D, FUT5, NEK3, AKAP1, LLGL2, NFE2L3, COX19,
MYO7B, PRR15L, VIL1, ASCL2, ENGASE, LHFPL5, SLC12A2, POF1B, PIGZ, BCL2L15, ATP10B, NOX1, LGALS4, PKP2, CLRN3, FOXD2, PROSER1, C5orf52, GPX2, CLCN2, NOXO1, CEACAM1, ETHE1, SRPK1, LBR
